Organism: Homo sapiens
Source: Enrichr library Reactome 2022
Set type: genes taking part in a curated pathway
Resource: https://reactome.org/download-data

Genes (130):
AHCYL1, BCL10, BTK, BTRC, CALM1, CARD11, CDC34, CHUK, CUL1, FBXW11, FCER1A, FCER1G, FOS, FYN, GAB2, GRAP2, GRB2, HRAS, IGLL5, IKBKB, IKBKG, ITK, ITPR1, ITPR2, ITPR3,
JUN, LCP2, LYN, MALT1, MAP2K4, MAP2K7, MAP3K1, MAP3K7, MAPK1, MAPK10, MAPK3, MAPK8, MAPK9, MS4A2, NFATC1, NFATC2, NFATC3, NFKB1, NFKBIA, NRAS, PDPK1, PIK3CA, PIK3CB, PIK3R1, PIK3R2,
PKN1, PKN2, PLCG1, PLCG2, PPP3CA, PPP3CB, PPP3R1, PRKCQ, PSMA1, PSMA2, PSMA3, PSMA4, PSMA5, PSMA6, PSMA7, PSMA8, PSMB1, PSMB10, PSMB11, PSMB2, PSMB3, PSMB4, PSMB5, PSMB6, PSMB7,
PSMB8, PSMB9, PSMC1, PSMC2, PSMC3, PSMC4, PSMC5, PSMC6, PSMD10, PSMD11, PSMD12, PSMD13, PSMD14, PSMD2, PSMD3, PSMD4, PSMD5, PSMD6, PSMD7, PSMD8, PSMD9, PSME1, PSME2, PSME3, PSME4,
PSMF1, RASGRP1, RASGRP2, RASGRP4, RELA, RNASE1, RPS27A, SEM1, SHC1, SKP1, SLC7A8, SOS1, SPNS1, SYK, TAB1, TAB2, TAB3, TEC, TRAF6, TXK, UBA52, UBB, UBC, UBE2D1, UBE2D2,
UBE2N, UBE2V1, VAV1, VAV2, VAV3

Set: Fc Epsilon Receptor (FCERI) Signaling R-HSA-2454202
